Organism: Homo sapiens
Source: miEAA, NPInter precursor

microRNAs (2):
- hsa-mir-448
- hsa-mir-196a-2

microRNA set: NONHSAG041971
